Ligand-gated ion channel transport
Homo sapiens, Harmonizome dataset Reactome Pathways

Link: http://www.reactome.org/PathwayBrowser/#/R-HSA-975298
Set type: pathway
Association: protein-pathway associations from curated pathways
Measurement: association by literature curation

Genes (26):
ARHGEF9, GLRA1, HTR3A, GABRA3, GABRB2, HTR3B, GLRA4, GABRR1, GABRB3, GLRA2, HTR3C, GABRR3, GLRA3, GABRA2, HTR3E, GABRA5, GABRB1, GABRA4, GABRR2, GLRB, GABRQ, GABRG3, GABRA6, GABRA1, GABRG2,
HTR3D
